# Supernumerary nipple

Organism: Homo sapiens
Source: Human Phenotype Ontology gene annotations

Presence of more than two nipples.

Genes with this phenotype in their diseases (57):
- TRRAP (transformation/transcription domain associated protein): developmental delay with or without dysmorphic facies and autism (OMIM:618454, 4/24)
- HS2ST1 (heparan sulfate 2-O-sulfotransferase 1): neurofacioskeletal syndrome with or without renal agenesis (OMIM:619194, 1/4)
- TFAP2A (transcription factor AP-2 alpha): branchiooculofacial syndrome (OMIM:113620)
- PPP2R5D (protein phosphatase 2 regulatory subunit B'delta): Houge-Janssens syndrome type 1 (ORPHA:457279, very rare)
- GPC3 (glypican 3): Simpson-Golabi-Behmel syndrome (ORPHA:373, very frequent); Simpson-Golabi-Behmel syndrome type 1 (OMIM:312870, 5/7)
- ASXL1 (ASXL transcriptional regulator 1): Bohring-Opitz syndrome (OMIM:605039)
- PIGV (phosphatidylinositol glycan anchor biosynthesis class V): Hyperphosphatasia-intellectual disability syndrome (ORPHA:247262, occasional)
- ZMYND11 (zinc finger MYND-type containing 11): intellectual developmental disorder, autosomal dominant 30, with speech delay and behavioral abnormalities (OMIM:616083, 1/7)
- UBA2 (ubiquitin like modifier activating enzyme 2): ACCES syndrome (OMIM:619959, 1/1)
- KDM5B (lysine demethylase 5B): intellectual developmental disorder, autosomal recessive 65 (OMIM:618109, 1/3)
- DHODH (dihydroorotate dehydrogenase (quinone)): postaxial acrofacial dysostosis (OMIM:263750); Postaxial acrofacial dysostosis (ORPHA:246, very frequent)
- KIAA0586 (KIAA0586): Joubert syndrome with Jeune asphyxiating thoracic dystrophy (ORPHA:397715, occasional)
- DMRT2 (doublesex and mab-3 related transcription factor 2): spondylocostal dysostosis 7 (OMIM:621523, 1/1)
- TNRC6B (trinucleotide repeat containing adaptor 6B): global developmental delay with speech and behavioral abnormalities (OMIM:619243, 2/17)
- RNF216 (ring finger protein 216): Cerebellar ataxia-hypogonadism syndrome (ORPHA:1173, occasional)
- TP63 (tumor protein p63): Rapp-Hodgkin syndrome (OMIM:129400, 1/1); ankyloblepharon-ectodermal defects-cleft lip/palate syndrome (OMIM:106260)
- GDF11 (growth differentiation factor 11): vertebral hypersegmentation and orofacial anomalies (OMIM:619122, 1/6)
- ZEB2 (zinc finger E-box binding homeobox 2): Mowat-Wilson syndrome (OMIM:235730)
- STAG1 (STAG1 cohesin complex component): intellectual developmental disorder, autosomal dominant 47 (OMIM:617635, 1/17)
- COLEC10 (collectin subfamily member 10): 3MC syndrome (ORPHA:293843, frequent)
- ACTB (actin beta): Becker nevus syndrome (ORPHA:64755, very frequent)
- PNPLA6 (patatin like domain 6, lysophospholipase): Cerebellar ataxia-hypogonadism syndrome (ORPHA:1173, occasional)
- PIGY (phosphatidylinositol glycan anchor biosynthesis class Y): Hyperphosphatasia-intellectual disability syndrome (ORPHA:247262, occasional)
- NONO (non-POU domain containing octamer binding): Macrocephaly-intellectual disability-left ventricular non compaction syndrome (ORPHA:466791, occasional)
- BCL11A (BCL11 transcription factor A): 2p15p16.1 microdeletion syndrome (ORPHA:261349, occasional)
- MASP1 (MBL associated serine protease 1): 3MC syndrome 1 (OMIM:257920); 3MC syndrome (ORPHA:293843, frequent)
- CKAP2L (cytoskeleton associated protein 2L): Filippi syndrome (ORPHA:3255, occasional)
- TSHZ3 (teashirt zinc finger homeobox 3): 19q13.11 microdeletion syndrome (ORPHA:217346, frequent)
- DDX6 (DEAD-box helicase 6): intellectual developmental disorder with impaired language and dysmorphic facies (OMIM:618653, 1/4)
- PIGO (phosphatidylinositol glycan anchor biosynthesis class O): Hyperphosphatasia-intellectual disability syndrome (ORPHA:247262, occasional)
- CSPP1 (centrosome and spindle pole associated protein 1): Joubert syndrome with Jeune asphyxiating thoracic dystrophy (ORPHA:397715, occasional)
- HDAC4 (histone deacetylase 4): 2q37 microdeletion syndrome (ORPHA:1001, frequent)
- PGAP2 (post-GPI attachment to proteins 2): Hyperphosphatasia-intellectual disability syndrome (ORPHA:247262, occasional)
- TMCO1 (transmembrane and coiled-coil domains 1): craniofacial dysmorphism, skeletal anomalies, and impaired intellectual development 1 (OMIM:213980)
- PIGW (phosphatidylinositol glycan anchor biosynthesis class W): Hyperphosphatasia-intellectual disability syndrome (ORPHA:247262, occasional)
- ASXL3 (ASXL transcriptional regulator 3): Bainbridge-Ropers syndrome (OMIM:615485, 1/4)
- KDM1A (lysine demethylase 1A): palatal anomalies-widely spaced teeth-facial dysmorphism-developmental delay syndrome (OMIM:616728, occasional); Palatal anomalies-widely spaced teeth-facial dysmorphism-developmental delay syndrome (ORPHA:477993, occasional)
- IKBKG (inhibitor of nuclear factor kappa B kinase regulatory subunit gamma): Incontinentia pigmenti (ORPHA:464, occasional); incontinentia pigmenti (OMIM:308300)
- CDH2 (cadherin 2): agenesis of corpus callosum, cardiac, ocular, and genital syndrome (OMIM:618929, 1/9)
- PGAP3 (post-GPI attachment to proteins phospholipase 3): Hyperphosphatasia-intellectual disability syndrome (ORPHA:247262, occasional)
- HNRNPK (heterogeneous nuclear ribonucleoprotein K): Neurodevelopmental disorder-craniofacial dysmorphism-cardiac defect-skeletal anomalies syndrome due to a point mutation (ORPHA:453504, occasional); Au-Kline syndrome (OMIM:616580, 1/2); Neurodevelopmental disorder-craniofacial dysmorphism-cardiac defect-skeletal anomalies syndrome due to 9q21.3 microdeletion (ORPHA:352665, occasional)
- PORCN (porcupine O-acyltransferase): focal dermal hypoplasia (OMIM:305600); Focal dermal hypoplasia (ORPHA:2092, very rare)
- XPO1 (exportin 1): 2p15p16.1 microdeletion syndrome (ORPHA:261349, occasional)
- PIGL (phosphatidylinositol glycan anchor biosynthesis class L): Hyperphosphatasia-intellectual disability syndrome (ORPHA:247262, occasional)
- GPC4 (glypican 4): Simpson-Golabi-Behmel syndrome (ORPHA:373, very frequent)
- CHAMP1 (chromosome alignment maintaining phosphoprotein 1): neurodevelopmental disorder with hypotonia, impaired language, and dysmorphic features (OMIM:616579, 1/2)
- MEGF8 (multiple EGF like domains 8): MEGF8-related Carpenter syndrome (OMIM:614976)
- H4C9 (H4 clustered histone 9): Tessadori-Van Haaften neurodevelopmental syndrome 4 (OMIM:619951, 1/3)
- KRAS (KRas proto-oncogene, GTPase): oculoectodermal syndrome (OMIM:600268)
- REL (REL proto-oncogene, NF-kB subunit): 2p15p16.1 microdeletion syndrome (ORPHA:261349, occasional)
- ARHGAP31 (Rho GTPase activating protein 31): Adams-Oliver syndrome 1 (OMIM:100300, 20/20)
- WDR19 (WD repeat domain 19): asphyxiating thoracic dystrophy 5 (OMIM:614376, 1/1)
- TFAP2B (transcription factor AP-2 beta): Char syndrome (ORPHA:46627, occasional)
- TCF4 (transcription factor 4): Pitt-Hopkins syndrome (ORPHA:2896, occasional); Pitt-Hopkins syndrome (OMIM:610954, 1/6)
- COLEC11 (collectin subfamily member 11): 3MC syndrome (ORPHA:293843, frequent)
- JARID2 (jumonji and AT-rich interaction domain containing 2): developmental delay with variable intellectual disability and dysmorphic facies (OMIM:620098, 1/16)
- MDH2 (malate dehydrogenase 2): developmental and epileptic encephalopathy, 51 (OMIM:617339, 1/3)

Identifier: HP:0002558
Synonyms: accessory mamilla; Accessory nipple; Increased nipple number
Parent terms: is a Abnormal nipple morphology
